# Schwann cells, Brain

Organism: Mus musculus
Source: singleCellBase
Tissue: Brain

Markers, PMID 32295886 (4):
Erbb3, Mbp, Plp1, S100b

Markers, PMID 32295886 (4):
- S100b (S100 protein, beta polypeptide, neural)
- Erbb3 (erb-b2 receptor tyrosine kinase 3)
- Padi6 (peptidyl arginine deiminase, type VI)
- Ngfr (nerve growth factor receptor (TNFR superfamily, member 16))

Markers, PMID 30728355 (1):
- NA

Markers, PMID 30728355 (1):
NA

Markers, PMID 31768071 (1):
Mpz

Markers, PMID 30728335 (3):
Gap43, Bdnf, Tac1

Markers, PMID 30728335 (5):
Cryab, Fabp7, Plp1, Qki, Vim

Subtypes: MySCs; NmSCs; Schwann cells 1; Schwann cells 2
Papers: Redefining the heterogeneity of peripheral nerve cells in health and autoimmunity | Cxcr3-expressing leukocytes are necessary for neurofibroma formation in Mouse | Stalled developmental programs at the root of pediatric brain tumors | Cxcr3-expressing leukocytes are necessary for neurofibroma formation in mice
